Organism: Rattus norvegicus
Source: Gene Ontology annotations
Aspect: molecular function
Evidence codes: IBA biological aspect of ancestor; IEA electronic annotation; ISO sequence orthology; ISS sequence or structural similarity

Genes annotated directly (3):
- Cd4 (Cd4 molecule): enables, IEA; ISO
- Cd74 (CD74 molecule): enables, IEA; IBA; ISO
- Lag3 (lymphocyte activating 3): enables, ISS; IEA; ISO

Genes annotated directly: enables, ISO (4):
- Cd81 (Cd81 molecule)
- Col2a1 (collagen type II alpha 1 chain)
- Fcrl6 (Fc receptor-like 6)
- Marchf8 (membrane associated ring-CH-type finger 8)

GO term: MHC class II protein binding
Binding to a major histocompatibility complex class II molecule; a set of molecules displayed on cell surfaces that are responsible for lymphocyte recognition and antigen presentation.
Identifier: GO:0042289
Synonyms: major histocompatibility complex class II binding
Parent terms: is a MHC protein binding
Child terms with annotated genes: MHC class II protein binding, via antigen binding groove (1)
